# PRKCD

Organism: Homo sapiens
Source: Harmonizome dataset Hub Proteins Protein-Protein Interactions
Set type: hub protein
Association: protein-hub protein associations from aggregated protein-protein interaction data
Measurement: association by data aggregation

protein kinase C, delta. Protein kinase C (PKC) is a family of serine- and threonine-specific protein kinases that can be activated by calcium and the second messenger diacylglycerol. PKC family members phosphorylate a wide variety of protein targets and are known to be involved in diverse cellular signaling pathways. PKC family members also serve as major receptors for phorbol esters, a class of tumor promoters. Each member of the PKC family has a specific expression profile and is believed to play distinct roles in cells. The protein encoded by this gene is one of the PKC family members. Studies both in human and mice demonstrate that this kinase is involved in B cell signaling and in the regulation of growth, apoptosis, and differentiation of a variety of cell types. Alternatively spliced transcript variants encoding the same protein have been observed. [provided by RefSeq, Jul 2008] (NCBI Entrez Gene Database, 5580)

Genes (171):
ABL1, ACTA1, ACTA2, ACTB, ACTG1, ADAM17, ADAM9, ADCY7, ADD1, ADD2, ADRA2A, ADRB2, AFAP1, AICDA, AKT1, AKT3, BDKRB2, BEST1, C1QBP, C5AR1, CD34, CDCP1, CHAT, CHN2, CNP,
CREBBP, CXCR4, CYBA, CYTH1, DAB2, DAP3, DNM1L, EEF1A1, EGFR, EIF2S1, ELAVL1, EP300, ESRRA, F11R, FLI1, FSCN1, FYN, G6PD, GABRA1, GAP43, GNA12, GNA13, GNAZ, GRK2, GRM5,
GSK3A, GSK3B, H2BC15, H3C1, HABP4, HDAC5, HNRNPK, HSP90AA1, HSPB1, HVCN1, IGF1R, IGSF5, IL6ST, INPP5D, INSR, IRS1, IRS2, IRS4, ITGA6, ITGB2, ITGB4, ITGB7, JAM2, JAM3, KCNJ1,
KCNJ14, KCNJ4, KLF5, KRT8, LCK, LCP1, LDB3, LIMK2, LMNB1, LMNB2, LYN, MAPK1, MAPK3, MAPK8, MAPT, MBP, MEP1B, MET, MS4A2, MTOR, MUC1, MYBPC3, NCF1, NCF4, NFE2L2,
NUMB, OPRD1, PA2G4, PAK1, PDGFRA, PDK1, PDP1, PDP2, PDPK1, PEBP1, PIK3CA, PIK3CB, PLCB1, PLD2, PLSCR1, PLSCR3, PPARA, PPM1A, PPP1CA, PPP1R14A, PPP1R14B, PPP2CA, PPP2R5C, PRKCA, PRKCD,
PRKCZ, PRKD1, PRKDC, PTK2B, PTPN22, PTPN6, PTPRA, PXN, RAC1, RACK1, RAF1, RASGRP3, RHOA, RIPK4, RPS3, RPS6, RPS6KB2, RUNX2, SCRIB, SDC4, SERPING1, SHC1, SMPD1, SRC, STAT1,
STAT3, STAT4, TAGLN, TBL1XR1, TIAM1, TJP1, TNFRSF10B, TNFRSF1A, TNNI3, TP53, TP73, TRAF2, TRIM28, TRIM41, TRPC6, TRPV4, VRK1, YES1, YWHAB, YWHAG, YWHAZ

Link: http://www.ncbi.nlm.nih.gov/gene/5580
